Drugs and their targets in the Therapeutic Target Database (DSigDB)
Organism: Homo sapiens

(2S)-2-(biphenyl-4-yloxy)-3-phenylpropanoic acid: inhibitor of PPARG
CHEMBL476008: inhibitor of PPARG
CHEMBL560513: inhibitor of PPARG
CHEMBL569372: inhibitor of PPARG
2,4-THIAZOLIDINEDIONE: agonist of PPARG
CHEMBL455856: inhibitor of PPARG
CHEMBL364748: inhibitor of PPARG
CHEMBL561776: inhibitor of PPARG
CHLOROCYCLINONE D: inhibitor of PPARG
13(S)-HODE: inhibitor of PPARG
RS5444: drug s of PPARG
CHEMBL477627: inhibitor of PPARG
ciglitazone: agonist of PPARG
CHEMBL476173: inhibitor of PPARG
AGN-PC-075QXZ: agonist of PPARG
GNF-PF-2893: inhibitor of PPARG
CHEMBL561371: inhibitor of PPARG
CHEMBL17805: inhibitor of PPARG
CHEMBL513911: inhibitor of PPARG
CHLOROCYCLINONE B: inhibitor of PPARG
74772-78-4: agonist of PPARG
DNC000031: agonist of PPARG
(E)-9-nitrooctadec-9-enoic Acid: inhibitor of PPARG
CHEMBL564368: inhibitor of PPARG
CHLOROCYCLINONE A: inhibitor of PPARG
SB-213068: inhibitor of PPARG
metaglidasen: inhibitor of PPARG
3-(5-methoxy-1H-indol-3-yl)propanoic acid: inhibitor of PPARG
T0070907: inhibitor of PPARG
CHEMBL477417: inhibitor of PPARG
Rosiglitazone & simvastatin: agonist of PPARG; drug s of PPARG
Rosiglitazone maleate: agonist of PPARG; drug s of PPARG
CHEMBL191060: inhibitor of PPARG
CHEMBL515773: inhibitor of PPARG
rosiglitazone: agonist of PPARG; drug s of PPARG
9(S)-HODE: inhibitor of PPARG
troglitazone: agonist of PPARG; drug s of PPARG
GNF-Pf-3037: inhibitor of PPARG, ESR2
CHEMBL540732: inhibitor of PPARG, PPARA
Farglitazar: inhibitor of PPARG, PPARA
